Organism: Homo sapiens
Source: Harmonizome dataset Pathway Commons Protein-Protein Interactions
Set type: interacting protein
Association: protein-protein associations from low-throughput or high-throughput protein-protein interaction data
Measurement: association by data aggregation

Genes (11):
DACH1 FBXW7 FZR1 GNAI2 GNAZ GSK3B H2AX SIX1 SIX2 SIX3 UBC

Set: EYA1
EYA transcriptional coactivator and phosphatase 1. This gene encodes a member of the eyes absent (EYA) family of proteins. The encoded protein may play a role in the developing kidney, branchial arches, eye, and ear. Mutations of this gene have been associated with branchiootorenal dysplasia syndrome, branchiootic syndrome, and sporadic cases of congenital cataracts and ocular anterior segment anomalies. A similar protein in mice can act as a transcriptional activator. Alternatively spliced transcript variants have been identified for this gene. [provided by RefSeq, Dec 2013] (NCBI Entrez Gene Database, 2138)
Link: http://www.ncbi.nlm.nih.gov/gene/2138
